Organism: Macaca mulatta
Source: Gene Ontology annotations
Aspect: biological process
Evidence codes: IBA biological aspect of ancestor; IEA electronic annotation

Genes annotated directly (4):
- CLU (clusterin): involved in, IBA; IEA
- CSNK1E (casein kinase 1 epsilon): involved in, IEA; IBA
- DET1 (DET1 partner of COP1 E3 ubiquitin ligase): involved in, IBA; IEA
- TRIB2 (tribbles pseudokinase 2): involved in, IBA; IEA

Genes annotated directly: involved in, IEA (44):
PLK3, DAB2, PSMD10, AKT1, RBX1, NOP53, SOCS4, GSK3A, DVL1, PIAS1, FBXW8, DDRGK1, SH3RF2, MAPK9, ZER1, COP1, SIRT2, USP5, SIRT6, TAF1, HSPBP1, PLK1, VCP, CBFA2T3, RCHY1,
CSNK1A1, PRKN, HAMP, TF, PSEN1, ERF, SIRT1, NKD2, LRRK2, SOCS5, MDM2, ZYG11B, RACK1, NUB1, RAD23A, PRICKLE1, GABARAP, GSK3B, PAQR3

Genes annotated directly: involved in, IBA (9):
- TRIB1 (tribbles pseudokinase 1)
- PABIR3 (PABIR family member 3)
- LOC720054 (heat shock 70 kDa protein 1A)
- DDA1 (DET1 and DDB1 associated 1)
- TRIB3 (tribbles pseudokinase 3)
- AXIN2 (axin 2)
- PABIR2 (PABIR family member 2)
- AXIN1 (axin 1)
- RNF180 (ring finger protein 180)

Further genes annotated to more specific terms (5):
CCDC6, CDC20, CDC20B, FZR1, MTOR

GO term: positive regulation of proteasomal ubiquitin-dependent protein catabolic process
Any process that activates or increases the frequency, rate or extent of the breakdown of a protein or peptide by hydrolysis of its peptide bonds, initiated by the covalent attachment of ubiquitin, and mediated by the proteasome.
Identifier: GO:0032436
Synonyms: up regulation of proteasomal ubiquitin-dependent protein catabolic process; up-regulation of proteasomal ubiquitin-dependent protein catabolic process; upregulation of proteasomal ubiquitin-dependent protein catabolic process
Parent terms: is a regulation of proteasomal ubiquitin-dependent protein catabolic process; is a positive regulation of proteasomal protein catabolic process; is a positive regulation of ubiquitin-dependent protein catabolic process
Regulates: positively regulates proteasome-mediated ubiquitin-dependent protein catabolic process
Child terms with annotated genes: positive regulation of SCF-dependent proteasomal ubiquitin-dependent catabolic process (2); positive regulation of anaphase-promoting complex-dependent catabolic process (4)
